# RPRD2

Organism: Homo sapiens
Source: miEAA, miRTarBase mature

microRNAs (159):
hsa-miR-106a-5p, hsa-miR-6779-5p, hsa-miR-6127, hsa-miR-4739, hsa-miR-4777-5p, hsa-miR-3689b-3p, hsa-miR-519c-5p, hsa-miR-6794-5p, hsa-miR-373-3p, hsa-miR-6742-5p, hsa-miR-6822-5p, hsa-miR-1249-5p, hsa-miR-519d-3p, hsa-miR-6134, hsa-miR-6881-5p, hsa-miR-522-5p, hsa-miR-523-5p, hsa-miR-4728-5p, hsa-miR-23c, hsa-miR-296-5p, hsa-miR-661, hsa-miR-424-5p, hsa-miR-5579-3p, hsa-miR-5196-5p, hsa-miR-4725-3p,
hsa-miR-23a-3p, hsa-miR-302d-3p, hsa-miR-6883-5p, hsa-miR-92b-3p, hsa-miR-20b-5p, hsa-miR-7111-5p, hsa-miR-30b-3p, hsa-miR-3689d, hsa-miR-6840-3p, hsa-miR-665, hsa-miR-520b-3p, hsa-miR-6831-5p, hsa-miR-3666, hsa-miR-4756-5p, hsa-miR-2110, hsa-miR-140-5p, hsa-miR-5698, hsa-miR-1321, hsa-miR-7-5p, hsa-miR-6508-5p, hsa-miR-4796-3p, hsa-miR-519a-3p, hsa-miR-6130, hsa-miR-6857-5p, hsa-miR-130b-3p,
hsa-miR-4716-3p, hsa-miR-6128, hsa-miR-6851-5p, hsa-miR-130a-3p, hsa-miR-450a-2-3p, hsa-miR-16-5p, hsa-miR-518e-5p, hsa-miR-372-3p, hsa-miR-4295, hsa-miR-548ah-5p, hsa-miR-3689a-3p, hsa-miR-3609, hsa-miR-519b-5p, hsa-miR-21-5p, hsa-miR-6871-5p, hsa-miR-296-3p, hsa-miR-3150a-3p, hsa-miR-519c-3p, hsa-miR-15b-5p, hsa-miR-5584-5p, hsa-miR-183-3p, hsa-miR-302e, hsa-miR-6780a-5p, hsa-miR-6763-5p, hsa-miR-577,
hsa-miR-519a-5p, hsa-miR-4271, hsa-miR-302a-5p, hsa-miR-20a-5p, hsa-miR-518f-5p, hsa-miR-6509-3p, hsa-miR-219b-3p, hsa-miR-320a-3p, hsa-miR-195-5p, hsa-miR-545-3p, hsa-miR-106a-3p, hsa-miR-4723-5p, hsa-miR-3927-3p, hsa-miR-520c-3p, hsa-miR-92a-3p, hsa-miR-548f-5p, hsa-miR-6815-5p, hsa-let-7e-5p, hsa-miR-6133, hsa-miR-15a-5p, hsa-miR-6799-5p, hsa-miR-520a-3p, hsa-miR-526a-5p, hsa-miR-1-3p, hsa-miR-6838-5p,
hsa-miR-3689c, hsa-miR-302c-3p, hsa-miR-590-5p, hsa-miR-6785-5p, hsa-miR-520d-3p, hsa-miR-4436b-5p, hsa-miR-149-3p, hsa-miR-1299, hsa-miR-6129, hsa-miR-6894-5p, hsa-miR-875-3p, hsa-miR-2278, hsa-miR-6780b-5p, hsa-miR-4311, hsa-miR-17-5p, hsa-miR-32-5p, hsa-miR-6870-5p, hsa-miR-6797-5p, hsa-miR-520e-3p, hsa-miR-6735-3p, hsa-miR-7160-3p, hsa-miR-302b-3p, hsa-miR-130a-5p, hsa-miR-4510, hsa-miR-219a-2-3p,
hsa-miR-548g-5p, hsa-miR-23b-3p, hsa-miR-26b-5p, hsa-miR-454-3p, hsa-miR-548p, hsa-miR-24-3p, hsa-miR-4747-5p, hsa-miR-6077, hsa-miR-8067, hsa-miR-520c-5p, hsa-miR-6825-5p, hsa-miR-548aj-5p, hsa-miR-7106-5p, hsa-miR-548x-5p, hsa-miR-3935, hsa-miR-409-5p, hsa-miR-302a-3p, hsa-miR-93-5p, hsa-miR-181a-2-3p, hsa-miR-2355-5p, hsa-miR-335-5p, hsa-miR-301b-3p, hsa-miR-497-5p, hsa-miR-526b-3p, hsa-miR-106b-5p,
hsa-miR-518d-5p, hsa-miR-6750-5p, hsa-miR-519b-3p, hsa-miR-3123, hsa-miR-769-5p, hsa-miR-1273h-5p, hsa-miR-4452, hsa-miR-6865-5p, hsa-miR-301a-3p
